Organism: Homo sapiens
Source: Biocyc, Enrichment Map gene sets

Genes (7):
- CERS1 (ceramide synthase 1)
- DEGS1 (delta 4-desaturase, sphingolipid 1)
- KDSR (3-ketodihydrosphingosine reductase)
- SPTLC1 (serine palmitoyltransferase long chain base subunit 1)
- SPTLC2 (serine palmitoyltransferase long chain base subunit 2)
- SPTLC3 (serine palmitoyltransferase long chain base subunit 3)
- SPTSSA (serine palmitoyltransferase small subunit A)

Pathway: sphingolipid biosynthesis (mammals)
Identifier: PWY-7277
